Regulator: ETS2 (ETS proto-oncogene 2, transcription factor)
Organism: Homo sapiens
Source: RegNetwork

Targets (90):
- ANGPT2 (angiopoietin 2)
- ANPEP (alanyl aminopeptidase, membrane)
- APP (amyloid beta precursor protein)
- ATP5F1B (ATP synthase F1 subunit beta)
- BRCA1 (BRCA1 DNA repair associated)
- CCNA2 (cyclin A2)
- CCND1 (cyclin D1)
- CD163 (CD163 molecule)
- CD34 (CD34 molecule)
- CD4 (CD4 molecule)
- CDK1 (cyclin dependent kinase 1)
- CDK10 (cyclin dependent kinase 10)
- CDKN1A (cyclin dependent kinase inhibitor 1A)
- CDKN2A (cyclin dependent kinase inhibitor 2A)
- CGA (glycoprotein hormones, alpha polypeptide)
- CHGA (chromogranin A)
- CHRNE (cholinergic receptor nicotinic epsilon subunit)
- CREBBP (CREB binding lysine acetyltransferase)
- CSF2 (colony stimulating factor 2)
- CSF3R (colony stimulating factor 3 receptor)
- CXCL8 (C-X-C motif chemokine ligand 8)
- CYP11A1 (cytochrome P450 family 11 subfamily A member 1)
- EGR1 (early growth response 1)
- EP300 (EP300 lysine acetyltransferase)
- ERG (ETS transcription factor ERG)
- ETS1 (ETS proto-oncogene 1, transcription factor)
- ETS2 (ETS proto-oncogene 2, transcription factor)
- FGF1 (fibroblast growth factor 1)
- FLI1 (Fli-1 proto-oncogene, ETS transcription factor)
- FLII (FLII actin remodeling protein)
- FLT1 (fms related receptor tyrosine kinase 1)
- FOS (Fos proto-oncogene, AP-1 transcription factor subunit)
- FOSL1 (FOS like 1, AP-1 transcription factor subunit)
- GATA1 (GATA binding protein 1)
- GATA3 (GATA binding protein 3)
- GBA1 (glucosylceramidase beta 1)
- HBEGF (heparin binding EGF like growth factor)
- HPSE (heparanase)
- ICAM1 (intercellular adhesion molecule 1)
- IL12B (interleukin 12B)
- IL2 (interleukin 2)
- IL5 (interleukin 5)
- JAK3 (Janus kinase 3)
- JUN (Jun proto-oncogene, AP-1 transcription factor subunit)
- JUNB (JunB proto-oncogene, AP-1 transcription factor subunit)
- KRAS (KRas proto-oncogene, GTPase)
- KRT18 (keratin 18)
- LCK (LCK proto-oncogene, Src family tyrosine kinase)
- LIF (LIF interleukin 6 family cytokine)
- MAPK1 (mitogen-activated protein kinase 1)
- MAPK3 (mitogen-activated protein kinase 3)
- MDM2 (MDM2 proto-oncogene)
- MGAT5B (alpha-1,6-mannosylglycoprotein 6-beta-N-acetylglucosaminyltransferase B)
- MMP1 (matrix metallopeptidase 1)
- MMP2 (matrix metallopeptidase 2)
- MMP3 (matrix metallopeptidase 3)
- MMP9 (matrix metallopeptidase 9)
- MSR1 (macrophage scavenger receptor 1)
- MYB (MYB proto-oncogene, transcription factor)
- MYBL1 (MYB proto-oncogene like 1)
- MYC (MYC proto-oncogene, bHLH transcription factor)
- NAE1 (NEDD8 activating enzyme E1 subunit 1)
- NCOR1 (nuclear receptor corepressor 1)
- NOL3 (nucleolar protein 3)
- NR3C1 (nuclear receptor subfamily 3 group C member 1)
- NTRK1 (neurotrophic receptor tyrosine kinase 1)
- PDE7A (phosphodiesterase 7A)
- PLAU (plasminogen activator, urokinase)
- POU5F1 (POU class 5 homeobox 1)
- PSEN1 (presenilin 1)
- PTHLH (parathyroid hormone like hormone)
- SMARCA4 (SWI/SNF related BAF chromatin remodeling complex subunit ATPase 4)
- SPP1 (secreted phosphoprotein 1)
- SRC (SRC proto-oncogene, non-receptor tyrosine kinase)
- STAT5B (signal transducer and activator of transcription 5B)
- SURF1 (SURF1 cytochrome c oxidase assembly factor)
- SURF2 (surfeit 2)
- TDP2 (tyrosyl-DNA phosphodiesterase 2)
- TERT (telomerase reverse transcriptase)
- TFEC (transcription factor EC)
- TGFBR2 (transforming growth factor beta receptor 2)
- THBD (thrombomodulin)
- TLR9 (toll like receptor 9)
- TNC (tenascin C)
- TP53 (tumor protein p53)
- TRB (T cell receptor beta locus)
- TWF2 (twinfilin actin binding protein 2)
- VWF (von Willebrand factor)
- ZFYVE9 (zinc finger FYVE-type containing 9)
- ZMYND11 (zinc finger MYND-type containing 11)
